Organism: Saccharomyces cerevisiae
Source: YeastCyc, ConsensusPathDB

Genes (13):
- ADE3 (trifunctional formate-tetrahydrofolate ligase/methenyltetrahydrofolate cyclohydrolase/methylenetetrahydrofolate dehydrogenase ADE3)
- CDC21 (thymidylate synthase)
- DFR1 (dihydrofolate reductase)
- GCV1 (glycine decarboxylase subunit T)
- GCV2 (glycine decarboxylase subunit P)
- GCV3 (glycine decarboxylase subunit H)
- LPD1 (dihydrolipoyl dehydrogenase)
- MET12 (methylenetetrahydrofolate reductase (NAD(P)H) MET12)
- MET13 (methylenetetrahydrofolate reductase (NAD(P)H) MET13)
- MIS1 (trifunctional formate-tetrahydrofolate ligase/methenyltetrahydrofolate cyclohydrolase/methylenetetrahydrofolate dehydrogenase MIS1)
- MTD1 (methylenetetrahydrofolate dehydrogenase (NAD(+)))
- SHM1 (glycine hydroxymethyltransferase SHM1)
- SHM2 (glycine hydroxymethyltransferase SHM2)

Pathway: folate interconversions
